Gene set: Congenital hypomyelination neuropathy
Species: Homo sapiens
Database: Enrichr library Rare Diseases AutoRIF Gene Lists
Set type: genes associated with a disease
Resource: https://amp.pharm.mssm.edu/geneshot/

Genes (23):
ABR CNTNAP1 CTDP1 CTDSP1 EDNRB EGR2 EHHADH FIG4 GJB1 HYCC1 IGHMBP2 KIN LMNA MBP MFN2 MPZ MTMR2 NAB1 NAB2 PMP22 SOX10 SOX2 VPS11
